GO term: phosphopantothenoylcysteine decarboxylase activity
Species: Drosophila melanogaster
Database: Gene Ontology annotations
Description: Catalysis of the reaction: N-[(R)-4-phosphonatopantothenoyl]-L-cysteinate + H+ = CO2 + pantetheine 4'-phosphate.
Identifier: GO:0004633
Parent terms: is a carboxy-lyase activity
Aspect: molecular function
Evidence codes: IBA biological aspect of ancestor; ISS sequence or structural similarity

Genes annotated directly (1):
- Ppcdc (Phosphopantothenoylcysteine decarboxylase): enables, ISS; IBA
